Curated Gene Ontology annotations of one organism
Evidence codes: ISS sequence or structural similarity

removal of superoxide radicals (biological process, GO:0019430)
- MB (Myoglobin): involved in, ISS

NADH dehydrogenase (ubiquinone) activity (molecular function, GO:0008137)
- MT-ND4L (NADH-ubiquinone oxidoreductase chain 4L): enables, ISS

cytochrome-c oxidase activity (molecular function, GO:0004129)
- MT-CO2 (Cytochrome c oxidase subunit 2): enables, ISS; contributes to, ISS
- MT-CO1 (Cytochrome c oxidase subunit 1): enables, ISS; contributes to, ISS

nitrite reductase activity (molecular function, GO:0098809)
- MB: enables, ISS

oxygen carrier activity (molecular function, GO:0005344)
- MB: enables, ISS

peroxidase activity (molecular function, GO:0004601)
- MB: enables, ISS

extracellular region (cellular component, GO:0005576)
- POMC (Pro-opiomelanocortin): located in, ISS

mitochondrial inner membrane (cellular component, GO:0005743)
- MT-ND4L: located in, ISS
- MT-CO2: located in, ISS
- MT-CYB (Cytochrome b): located in, ISS
- MT-CO1: located in, ISS

respiratory chain complex I (cellular component, GO:0045271)
- MT-ND4L: part of, ISS

respiratory chain complex IV (cellular component, GO:0045277)
- MT-CO2: part of, ISS
- MT-CO1: part of, ISS

sarcoplasm (cellular component, GO:0016528)
- MB: located in, ISS

Organism: Balaenoptera borealis
